Compound: stavudine
Species: Homo sapiens
Database: DSigDB
Evidence: ChEMBL activity

Targets (5):
- CYP1A2 (cytochrome P450 family 1 subfamily A member 2)
- CYP2C19 (cytochrome P450 family 2 subfamily C member 19)
- CYP2C9 (cytochrome P450 family 2 subfamily C member 9)
- CYP2D6 (cytochrome P450 family 2 subfamily D member 6 (gene/pseudogene))
- CYP3A4 (cytochrome P450 family 3 subfamily A member 4)
